MAPK8 (mitogen-activated protein kinase 8)
Homo sapiens, KEA3, GTEx.coexp library

Content: genes co-expressed with the kinase across GTEx samples

Co-expressed genes (300):
NMNAT2, CKMT1B, PPFIA4, TRIM67, PAX6, FAM241B, KCNA1, NOS1AP, MYT1, STXBP1, CNPY1, MTMR7, IGDCC3, KRABD5, TMEM145, NPTX1, LINC02693, MTCL1, LINC02552, CPLX2, KCNK9, ATF2, GPR137C, NRXN3, CLSTN3,
RAC3, TRAPPC6B, SYT4, SYT1, RPAP2, SMIM18, TMEM132E-DT, VN1R1, MIR600HG, TRIM9, TBC1D24, NECAP1, VSNL1, SPTAN1, KCNAB3, ZIC2, CDH18, CLVS2, KCNJ3, GRIA4, ZNF334, OLFM3, STMN2, EIF4A2, SLC12A5,
KCTD6, SCN2A, KCNH1, KIF3A, IGLON5, PHEX-AS1, VPS53, ZNF721, NAPB, GDPD1, BSN, RBFOX3, CDH22, ETV1, B4GALT6, RALGPS1, PCDHA2, C20orf204, STRCP1, TRPM3, SLC35F4, ATP8A2, POLR3F, MIR124-1HG, GDAP1,
CELSR3, TNKS, OIP5-AS1, RELN, NRXN2, TARBP1, RTN1, PCDHA11, CAMKK2, SH3GL2, OPCML, CLK4, GRIN2C, ALS2, DOCK3, BARHL2, UNC80, TMEM132E, TSC1, CBLN1, TIAM1, CACNA1B, EML6, ADCY1, GPRASP3,
KCNK1, GRM1, PTPRR, GLCE, AMER3, KCND2, TRMT9B, MAPK9, NDUFA6-DT, CHN2, PAXIP1, KLHL3, ORC4, BARHL1, SRRM3, ZBTB18, TMC2, UNCX, MATR3, SLC8A2, YPEL4, TRIM37, BEND6, CPNE9, POLB,
EPM2AIP1, TMEM266, GABRA1, GABRD, PAK5, SBK1, KCNT1, EML5, XKR7, KLC1, STXBP5L, CACNA1A, AAK1, CALM1, SYT2, GOLGA8A, DGCR5, NREP, ZFYVE28, ZIC3, DNM1L, IQSEC3, ABCG4, RASGRF1, RTN4R,
USP45, NEUROD2, KCTD2, SRGAP3, PCDHA6, ZIC4, GPRASP1, ZNF529, PKD1, TCERG1, RASGEF1C, NOVA1, CHD7, EN2, ZNF540, MAST1, SNAP91, SHF, KPNA5, RHBDL1, DOP1A, CALN1, AMPH, ZNF493, PKIB,
AHI1, CACNG2, GALNT9, RUFY2, SNAP25, AP3B2, ICA1L, VSX1, CNKSR2, PPM1H, CNTN6, FSTL5, LZTS3, ANK3, CAMK4, PRRT2, CRTAM, C2CD5, CARMIL3, PCLO, NEUROD1, RAB3IP, KIAA0513, TMEM151B, GPR83,
MAPK8IP3, ZNF382, KLC2, MICU3, DNM3, GRIPAP1, NAP1L2, MEGF11, ADAM11, GABRA6, FAM131B, ENO2, CCDC177, STX1B, ZNF793, PTPN4, MAP3K9, CDH10, ELAVL3, UNC79, TUBGCP4, ZIC5, SLC6A7, PCDHA8, SPTBN4,
FRMPD3, SV2B, DISP2, TMEM178A, GABRB2, KCNC1, FGF17, ZFP30, PABPC1L2A, AKAIN1, NBEA, ZNF521, SS18L1, CCDC175, KRTAP5-AS1, MAGEE2, KCTD8, PCDHGC4, SRRM4, LINC02054, ZBTB41, ZNF461, GPRIN1, PPIP5K1, UBAP1L,
ZNF248, ADD2, LHFPL4, ATP6V1G2, CACNB4, PLEKHD1, ZDHHC21, CLSTN1, HTR5A, PARP2, BTBD3, TDRKH-AS1, GPR158, CA10, CLASP2, KIAA0087, RIT2, MMP24, STRC, ZIC1, ARK2C, PCNX2, ARFGEF3, RIMS1, PCDHA5,
ZNF157, IGSF21, MAP1B, RNF112, TUBB4A, WSCD2, CBLN3, MORN1, HECTD4, DIRAS2, MCF2L, PSD3, LUC7L3, MADD, L3MBTL1, MATCAP1, ANKRD34C, ADAM22, MTCL2, ATP2B2, SYNGR1, OR1F1, DNM1, KCNC3, GRIK2
